Organism: Homo sapiens
Source: Enrichr library Rummagene kinases
Set type: gene sets mined from supplementary tables of open-access papers
Resource: https://rummagene.com/

Genes (1442):
A2M, AACS, AAK1, ABAT, ABCA3, ABCB1, ABCC1, ABCC5, ABHD15, ABL1, ABLIM1, ACACB, ACADSB, ACKR3, ACOT11, ACP6, ACTN4, ACTR5, ACVR2B, ADAM22, ADAM28, ADAMTS1, ADCY9, ADGRB2, ADGRD1,
ADGRG1, ADGRG5, ADHFE1, ADNP, ADNP2, ADRB2, AFDN, AFF2, AFF3, AGAP1, AGFG2, AGK, AGL, AGO1, AHCTF1, AHCYL2, AHDC1, AHNAK, AHRR, AJM1, AKAP1, AKAP11, AKAP12, AKAP5, AKNA,
AKT1, AKT3, ALDH18A1, ALG11, ALMS1, ALOX15, AMIGO1, AMMECR1L, AMOT, AMPD2, ANAPC1, ANGPT1, ANKEF1, ANKLE2, ANKMY1, ANKRD11, ANKRD12, ANKRD17, ANKRD27, ANKRD52, AOC2, AP3M2, APBA1, APC, AQR,
ARAP3, ARFGEF2, ARHGAP10, ARHGAP32, ARHGAP35, ARHGEF10, ARHGEF18, ARHGEF28, ARHGEF7, ARHGEF9, ARID1A, ARID1B, ARID2, ARID4A, ARL4C, ARPP19, ARSG, ARVCF, ASB2, ASF1B, ASH1L, ASXL1, ASXL2, ATF7IP, ATG16L1,
ATG2B, ATM, ATMIN, ATOSA, ATP1A3, ATP2B1, ATP2B4, ATP6V0A2, ATP7A, ATP8B2, ATRN, ATXN1L, ATXN2, ATXN7L1, AUTS2, AXL, AZIN2, B3GAT1, B3GNT7, BAHD1, BAIAP3, BAZ1B, BBS9, BCKDHB, BCL11B,
BCL2, BCL9, BCL9L, BCLAF1, BCOR, BDH1, BDP1, BFSP1, BHLHE40, BICRAL, BIRC6, BMS1, BNC2, BOD1L1, BPTF, BRAF, BRD1, BRD10, BRD2, BRI3BP, BRPF1, BRPF3, BRWD1, BTBD7, BTBD9,
BTRC, C2CD3, CA5B, CABIN1, CACNA2D2, CACNB4, CACNG6, CAD, CALM1, CAMK1D, CAMK2G, CAMK2N1, CANX, CAPN12, CAPRIN2, CARD11, CARNS1, CASK, CASP2, CASS4, CBFA2T2, CBLB, CBLL1, CBLL2, CBX5,
CBX7, CCDC102A, CCDC125, CCDC141, CCDC180, CCDC191, CCDC88C, CCL28, CCN3, CCND2, CCNG2, CCNT1, CCR3, CCR4, CCR9, CCSER2, CD2, CD200R1, CD200R1L, CD244, CD247, CD3E, CD3G, CD40LG, CD5,
CD6, CD83, CD84, CD93, CD96, CDC14A, CDC23, CDC25B, CDH1, CDH2, CDHR1, CDIP1, CDK13, CDK19, CDK5R1, CDK6, CDKAL1, CDKL5, CELF1, CENATAC, CEP120, CEP126, CEP164, CEP192, CEP250,
CEP290, CEP350, CEP72, CEP78, CEP83, CEP85, CEP85L, CHAD, CHAMP1, CHD2, CHD3, CHD4, CHD6, CHD7, CHD8, CHD9, CHERP, CHI3L1, CHIC1, CHRNG, CHST10, CHST11, CILK1, CIPC, CKAP5,
CLCF1, CLEC2D, CLEC4C, CLIC5, CLSTN1, CLYBL, CMKLR1, CNIH3, CNNM3, CNNM4, CNOT1, CNOT6L, CNR2, COCH, COL13A1, COLGALT2, COQ10A, COQ8A, CORO6, CPEB2, CPSF6, CPSF7, CRACDL, CRACR2A, CREB1,
CREBBP, CRIM1, CROT, CRY1, CRY2, CSNK1E, CSNK2A1, CSNK2A3, CSPP1, CTC1, CTCF, CTTNBP2, CUX2, CXCR3, CYFIP2, CYP2R1, CYP2S1, CYSLTR2, CYTH3, DAB2IP, DAG1, DAPK1, DCAF1, DCAF17, DCAF7,
DCAF8, DCST1, DDB1, DDHD2, DDR1, DDX10, DDX20, DDX21, DDX24, DDX42, DDX46, DDX6, DENND11, DENND2B, DENND2D, DENND4A, DENND4C, DEPDC5, DGCR8, DGKD, DGKE, DHX9, DIAPH1, DIP2A, DIS3L2,
DIXDC1, DKC1, DKK3, DLEC1, DLG3, DLG5, DMKN, DNAAF5, DNAI2, DNAJB5, DNAL1, DNASE1L3, DNMBP, DNMT1, DOCK10, DOCK9, DOP1A, DOP1B, DPEP2, DPEP3, DPF3, DRAXIN, DROSHA, DSTYK, DTHD1,
DUSP16, DUSP8, DYNC1H1, DYNC2H1, DYNC2I1, DYRK1A, DYRK2, DZIP3, EEA1, EEF2K, EEIG1, EEPD1, EFCAB14, EFHB, EFNA5, EHBP1, EIF1AD, EIF2B5, EIF3A, EIF4ENIF1, EIF5A2, EIF5B, ELMO1, ELP1, EMC1,
EML4, EMSY, ENHO, ENO2, ENPP4, ENTPD2, EOMES, EP300, EP400, EPB41, EPB41L4A, EPC1, EPHA2, EPHA4, EPN2, EPS15L1, ERBB2, ERCC6, ERN1, ESR2, ESRP2, ESYT1, ESYT2, ETS1, ETV3,
EVA1C, EVL, EXOSC10, EZR, F2R, FAM120C, FAM13B, FAM161B, FAM168B, FAM169A, FAM193A, FAM43A, FAM53B, FANCM, FASLG, FASN, FBXL17, FBXL20, FBXO21, FBXO32, FBXO48, FBXW8, FCHO1, FCHO2, FCMR,
FCRL3, FCRL5, FCRL6, FGFBP3, FGFR2, FILIP1L, FITM2, FLNA, FLNB, FMNL3, FNBP1, FNBP4, FOSB, FOXJ2, FOXJ3, FOXK1, FOXN3, FOXO1, FOXO3, FOXP1, FRMPD3, FRY, FRYL, FSCN1, FTO,
FUT2, FUT2BP, FYCO1, FYN, FZD3, G3BP1, GAB1, GAB3, GABARAPL1, GABARAPL3, GABPB2, GALNT12, GALNT6, GARRE1, GATA3, GATAD2B, GCN1, GCNT4, GDF11, GEMIN4, GEMIN5, GFI1, GFOD1, GFPT2, GFRA2,
GIGYF2, GIPR, GK5, GLCCI1, GNL3L, GNPTAB, GOLGA3, GOLGA4, GON4L, GPATCH1, GPATCH8, GPCPD1, GPD1L, GPR157, GPR174, GPR68, GPR82, GPRASP1, GPSM2, GRAMD1C, GSE1, GTF3C1, GTF3C4, HAUS3, HDAC9,
HEATR1, HEATR5A, HEATR5B, HECTD4, HEG1, HELZ, HERC1, HEY1, HGSNAT, HIPK1, HIVEP1, HIVEP3, HK2, HLCS, HLF, HMCES, HMGCR, HMGXB4, HNRNPA1, HNRNPA1L2, HNRNPA1L3, HNRNPH1, HNRNPU, HNRNPUL2, HP1BP3,
HPS4, HRH4, HRK, HSPA9, HTT, HUWE1, HYOU1, IARS1, IBA57, ICE1, IDS, IFFO2, IFT172, IFT54, IGF1R, IGFBP3, IKZF1, IKZF2, IKZF3, IL16, IL24, IL2RB, IL33R, IL5RA, ILF3,
INCENP, INKA2, INO80D, INPP4A, INPP5B, INTS9, IPCEF1, IQGAP1, IRF2BP2, IRS2, ITGA5, ITGAL, ITGB8, ITK, ITPKB, ITPR1, ITPR3, ITPRIPL1, JADE1, JADE2, JAK1, JAKMIP2, JARID2, JMJD1C, JMY,
KANSL3, KAT14, KAT6A, KAT6B, KAT7, KBTBD7, KCNA3, KCTD10, KCTD7, KDM3A, KDM3B, KDM4C, KDM5A, KDM5B, KHDC4, KIAA0586, KIAA1671, KIF21A, KIF21B, KIF22, KIF27, KIF3A, KIR2DL1, KIR2DL2, KIR2DL3,
KIR2DL4, KIR2DL5A, KIR2DL5B, KIR2DP1, KIR2DS1, KIR2DS2, KIR2DS3, KIR2DS4, KIR2DS5, KIR3DL1, KIR3DL2, KIR3DL3, KIR3DP1, KIR3DS1, KIT, KLF12, KLF13, KLF3, KLF7, KLF8, KLHL11, KLHL20, KLHL24, KLHL25, KLHL27,
KLHL3, KLRC1, KLRC4, KLRD1, KMT2A, KMT2C, KMT2D, KMT2E, KPNA1, KRI1, KRT5, KSR1, LAS1L, LATS1, LAX1, LDLRAD4, LDOC1, LEO1, LGALS4, LGR6, LIG3, LIN54, LLGL2, LMOD1, LNPEP,
LNX2, LONP2, LPCAT1, LPCAT4, LRATD2, LRBA, LRCH3, LRFN2, LRIF1, LRIG1, LRIG2, LRPPRC, LRRFIP1, LSM14A, LSS, LTBP4, LTK, LUZP1, LY9, MACF1, MACO1, MADCAM1, MADD, MAF, MAGED1,
MAGEE1, MAK, MAML1, MAP3K1, MAP3K4, MAP4, MAP4K1, MAP7, MAP9, MAPK8, MAPKAPK5, MARCHF9, MARCKSL1, MARF1, MAST3, MAST4, MBP, MCM3, MDC1, MDM2, MDN1, MECP2, MED1, MED13L, MED14,
MED23, MEF2D, MEGF6, MEX3C, MGA, MGAT4A, MGAT5, MIB1, MID2, MIDEAS, MIEF1, MINAR1, MKRN2OS, MLLT10, MLLT11, MNDA, MORC2, MORC4, MPHOSPH8, MPPE1, MPRIP, MRPS25, MRTFB, MS4A2, MSH5,
MSI2, MSL2, MSN, MTM1, MTMR12, MTOR, MTR, MTSS1, MUC20, MYADM, MYBL1, MYCBP2, MYH11, MYH9, MYO5A, MYO5C, MYO6, MYO9A, NAA40, NAB2, NAF1, NAT10, NCALD, NCAM1, NCAPD2,
NCAPD3, NCBP3, NCOA1, NCOA2, NCOA6, NCOR1, NCR1, NCR3, NDE1, NDRG1, NDRG2, NECTIN1, NEK6, NEMP1, NEO1, NEURL1, NF1, NFATC1, NFATC2, NFATC3, NFRKB, NFX1, NHERF1, NHS, NHSL2,
NID1, NIPBL, NLRC3, NLRP1, NMT2, NMUR1, NOL4L, NOL6, NOL9, NOLC1, NOM1, NOP9, NOTCH2, NOTCH3, NPAT, NPC1, NR1D1, NR1D2, NR2C2, NR3C1, NR4A2, NRCAM, NRDE2, NSD1, NSD3,
NTN4, NUAK1, NUBPL, NUCKS1, NUCLEOLIN, NUDT6, NUMA1, NUP133, NUP153, NUP155, NUP160, NUP188, NUP205, NUP210, NUP93, NUP98, ODF2, OGA, OGFRL1, OLFM2, OLIG1, OLIG2, OR52N4, OSBP, OSBPL1A,
OSBPL3, OSGEPL1, OTX1, OXSR1, P2RY10, P2RY2, PABIR2, PACSIN1, PAFAH2, PAK2, PAPOLG, PAQR8, PARN, PARP1, PARP16, PATJ, PATZ1, PAXIP1, PBX4, PBXIP1, PCBD2, PCDH12, PCM1, PCNT, PCNX2,
PCNX4, PCSK1N, PCSK7, PCYOX1, PCYOX1L, PDCD11, PDCD7, PDE4D, PDE8B, PDGFD, PDGFRB, PDS5A, PDS5B, PDZD4, PDZD8, PEAK1, PER3, PFAS, PGM2L1, PHACTR4, PHC3, PHEX, PHF20, PHF24, PHF3,
PHF8, PHLPP2, PI4KA, PIANP, PID1, PIGL, PIGU, PIK3R1, PIK3R3, PIK3R4, PIKFYVE, PILRB, PITPNB, PITPNC1, PLCD1, PLCG1, PLCH2, PLD4, PLEC, PLEKHG3, PLVAP, PLXNA2, PLXNA3, PMEL, PMP22,
PODXL, POFUT3, POFUT4, POGZ, POLA1, POLE, POLR1A, POLR1B, POLR2A, POLR3E, POM121, POM121B, POM121C, PORCN, POU2F1, PPIL2, PPIP5K2, PPM1H, PPM1L, PPP1R13B, PPP1R16B, PPP2R2B, PPP2R3B, PPP3CA, PPP3CC,
PPP4R3A, PPP6R3, PPRC1, PRB1, PRB2, PRB3, PRB4, PRDM2, PRDM4, PRF1, PRH1, PRH2, PRKCH, PRKCQ, PRKDC, PROCR, PRPF8, PRR12, PRRC1, PRRC2C, PRSS23, PRXL2B, PSD4, PSIP1, PSME4,
PSTK, PTCD3, PTCH1, PTGDR, PTGDR2, PTGER4, PTPN4, PTPN7, PTPRB, PTPRS, PUM1, PUM2, PUS7, PWWP2A, PYGO2, PYHIN1, PYROXD2, PZP, QRICH1, RAB11FIP1, RABGAP1, RABGAP1L, RABL2A, RABL2B, RAD54L2,
RADX, RAI1, RALGAPA1, RALGAPB, RALGDS, RANBP2, RAP1GAP2, RAP1GDS1, RAPGEF1, RAPGEF2, RASA3, RASD1, RASGRP1, RASSF6, RBBP9, RBM12, RBM12B, RBM14, RBM14-RBM4, RBM15, RBM25, RBM26, RBM27, RBM28, RC3H1,
RCAN3, RCOR3, RDH10, RECK, RELL1, REPS1, REST, REV1, REV3L, RFC1, RFTN1, RFX7, RGS9, RIC8B, RIF1, RIMS3, RMND5A, RNF103, RNF125, RNF144A, RNF216, RNF38, RNF43, RNF44, RNGTT,
RNMT, RORA, RPA1, RPGR, RPGRIP1, RPGRIP1L, RPRD1B, RPRD2, RPS6KA2, RPS6KA3, RPS6KA5, RRAS2, RRN3, RRN3P2, RRP1B, RSF1, RTL6, RTTN, RUBCNL, RUNX2, RUNX3, S1PR1, S1PR5, SACK1A, SACS,
SANBR, SAP130, SART3, SASH1, SBK1, SCAF4, SCAF8, SCAI, SCMH1, SDAD1, SDC2, SDR39U1, SEC14L1, SEC16A, SEC24B, SEC24C, SEC31A, SEC61A2, SEC63, SECISBP2L, SEMA4C, SEMA4F, SEMA7A, SEPTIN11, SEPTIN9,
SERTAD2, SESN1, SETBP1, SETD1A, SETD1B, SETD2, SETD5, SEZ6L, SF3A1, SF3A3, SF3B3, SFI1, SFMBT1, SFMBT2, SFPQ, SFSWAP, SFXN2, SGK1, SGPL1, SGSM1, SH2D1B, SH2D2A, SH3BP4, SH3BP5, SH3YL1,
SHISA4, SIDT1, SIGLEC14, SIGLEC5, SIK2, SIN3A, SIN3B, SIRT1, SKAP1, SKI, SLAMF6, SLC12A2, SLC12A3, SLC16A1, SLC1A7, SLC24A1, SLC25A29, SLC25A42, SLC25A43, SLC29A1, SLC35D1, SLC38A1, SLC39A6, SLC41A1, SLC4A3,
SLC4A4, SLC5A9, SLC6A16, SLC7A11, SLCO4C1, SLF2, SLFN11, SLFN13, SLFN14, SLTM, SMAD3, SMAD4, SMAD5, SMAD7, SMARCA2, SMARCC1, SMARCC2, SMC1A, SMC5, SMPD3, SNRK, SNRNP200, SNRPN, SNURF, SNX29,
SNX29P2, SON, SOX13, SP4, SPAG16, SPAG9, SPATA32, SPDYE4, SPEN, SPIB, SPIN4, SPN, SPNS3, SPOCK2, SPP1, SPRTN, SPTAN1, SPTBN1, SPTBN2, SPTY2D1, SRCAP, SRPK2, SRRM1, SSBP2, SSH2,
ST6GAL1, ST8SIA6, STARD9, STAT4, STIM2, STK10, STK26, STK39, STK4, STRN, STXBP5, SUPT16H, SUPV3L1, SUSD2, SUV39H1, SWAP70, SYCP2L, SYNE1, SYNE2, SYNPO, SYT11, SYTL2, SYTL3, TACC1, TADA1,
TAF1, TAF1L, TAF2, TAF3, TAF4, TAMM41, TANC2, TAOK1, TAOK3, TARBP1, TBC1D10A, TBX21, TCERG1, TCOF1, TCP11L1, TCP11L2, TCTN1, TDP1, TEF, TEK, TENM4, TENT4A, TESPA1, TET1, TFDP2,
TGFBR3, TGFBRAP1, TGIF1, THOC2, THRA, THRAP3, THUMPD1, TIFAB, TIGD3, TIGIT, TIMM10B, TLR3, TMCC1, TMCC3, TMEM120B, TMEM209, TMEM43, TMEM65, TMX4, TNFRSF21, TNIK, TNKS, TNPO2, TNRC6A, TNRC6B,
TNRC6C, TOB1, TOB2, TOP2B, TOX, TP53BP2, TP53INP2, TP63, TPPP, TPR, TPRG1, TPTEP2-CSNK1E, TRAF1, TRAF5, TRAPPC10, TRERF1, TRIM32, TRIM35, TRIM62, TRIM68, TRIO, TRIP11, TRMT2B, TRRAP, TSC1,
TSC22D2, TSEN54, TSHZ1, TSPAN2, TSPEAR, TSPOAP1, TSPYL1, TSPYL4, TSPYL6, TTC16, TTC19, TTC22, TTC9, TTPAL, TUBB4A, TUBGCP3, TUBGCP4, TULP3, TUT4, TYW1, TYW1B, UBAP2, UBAP2L, UBE4B, UBFD1,
UBP1, UBQLN1, UBQLN4, UBR4, UBTF, UBXN7, UGGT1, UGT2B10, UGT2B11, UGT2B15, UGT2B17, UGT2B28, UGT2B4, UGT2B7, UNC5CL, URB2, USF3, USP11, USP24, USP28, USP34, USP36, USP4, USP51, USP54,
USP7, UST, UTP20, UTP25, UTRN, UVSSA, VAMP2, VANGL1, VEZF1, VPS13A, VPS13D, VWA8, WBP11, WDCP, WDR11, WDR3, WDR35, WDR43, WDR59, WDR7, WDR82, WDR91, WEE1, WNK1, WRN,
XPC, XPNPEP3, XPO4, XPO5, XYLB, XYLT1, YES1, YLPM1, YPEL1, YTHDC1, YY1AP1, ZAP70, ZBED3, ZBED4, ZBTB21, ZBTB24, ZBTB25, ZBTB38, ZBTB39, ZBTB4, ZBTB44, ZBTB46, ZBTB49, ZBTB5, ZBTB9,
ZC3H12B, ZC3H13, ZC3H14, ZC3H18, ZC3H4, ZC3H6, ZC3H8, ZCCHC14, ZDBF2, ZDHHC11, ZDHHC11B, ZEB1, ZFHX3, ZFP14, ZFP36L2, ZFP64, ZFP82, ZFP90, ZFR, ZFYVE28, ZHX2, ZKSCAN8, ZMIZ1, ZMYND11, ZMYND8,
ZNF142, ZNF217, ZNF236, ZNF260, ZNF263, ZNF267, ZNF274, ZNF275, ZNF287, ZNF318, ZNF329, ZNF354C, ZNF365, ZNF395, ZNF398, ZNF407, ZNF420, ZNF426, ZNF446, ZNF45, ZNF469, ZNF507, ZNF518B, ZNF532, ZNF551,
ZNF585A, ZNF585B, ZNF609, ZNF623, ZNF652, ZNF800, ZNF827, ZNF831, ZNF836, ZNF841, ZNHIT6, ZSCAN12, ZSCAN25, ZSCAN29, ZXDA, ZXDB, ZZEF1

Set: PMC7823074-ciaa751 Suppl Supplementary Table 3.xlsx-Down-reg In DM-TB-Ensembl ID DMPK
Study: PMC7823074
